# mitochondrial DNA depletion syndrome 12b

Organism: Xenopus laevis
Source: Alliance of Genome Resources disease annotations
Evidence codes: IEA electronic annotation

A mitochondrial DNA depletion syndrome that is characterized by childhood onset of slowly progressive hypertrophic cardiomyopathy and generalized skeletal myopathy resulting in exercise intolerance, muscle weakness, and atrophy, and has material basis in autosomal recessive inheritance of homozygous or compound heterozygous mutation in the the solute carrier family 25 member 4 on chromosome 4q35.

Associated genes (2):
- slc25a4.L (solute carrier family 25 member 4 L homeolog): implicated via orthology, IEA based on SLC25A4 (Hsa)
- slc25a4.S (solute carrier family 25 member 4 S homeolog): implicated via orthology, IEA based on SLC25A4 (Hsa)

Identifier: DOID:0080335
Synonyms: autosomal recessive mitochondrial DNA depletion syndrome-12B; mitochondrial DNA depletion syndrome 12B (cardiomyopathic type) AR; mitochondrial DNA depletion syndrome 12B (cardiomyopathic type), autosomal recessive; MTDPS12B
Parent terms: is a cardiomyopathy; is a autosomal recessive disease; is a mitochondrial DNA depletion syndrome; is a mitochondrial myopathy
